# Combined immunodeficiency due to COPG1 deficiency

Organism: Homo sapiens
Source: Orphanet rare diseases and associated genes

Associated genes (1):
- COPG1 (coat protein complex I subunit gamma 1): disease-causing germline mutation(s), PMID:33529166

Identifier: ORPHA:718017
Parent terms: is a Combined immunodeficiency with normal Ig and poor specific antibody response
